# positive regulation of cell motility (GO:2000147)

Organism: Rattus norvegicus
Source: miEAA, GO Annotations indirect mature

microRNAs (2):
- rno-miR-34a-3p
- rno-miR-203a-3p
